# BTK

Organism: Homo sapiens
Source: Harmonizome dataset PhosphoSitePlus Substrates of Kinases
Set type: kinase
Association: substrate-kinase associations from low-throughput or high-throughput phosphoproteomics data
Measurement: association by data aggregation

Bruton agammaglobulinemia tyrosine kinase. The protein encoded by this gene plays a crucial role in B-cell development. Mutations in this gene cause X-linked agammaglobulinemia type 1, which is an immunodeficiency characterized by the failure to produce mature B lymphocytes, and associated with a failure of Ig heavy chain rearrangement. Alternative splicing results in multiple transcript variants encoding different isoforms. [provided by RefSeq, Dec 2013] (NCBI Entrez Gene Database, 695)

Genes (10):
- DDX41 (DEAD-box helicase 41)
- GTF2I (general transcription factor IIi)
- ITK (IL2 inducible T cell kinase)
- PLCG2 (phospholipase C gamma 2)
- STAT5A (signal transducer and activator of transcription 5A)
- TEC (tec protein tyrosine kinase)
- IKZF1 (IKAROS family zinc finger 1)
- BMX (BMX non-receptor tyrosine kinase)
- BTK (Bruton tyrosine kinase)
- TIRAP (TIR domain containing adaptor protein)

Link: http://www.ncbi.nlm.nih.gov/gene/695
